# LINC00692

Organism: Homo sapiens
Source: miEAA, NPInter mature

microRNAs (12):
hsa-miR-708-3p, hsa-miR-28-3p, hsa-miR-15b-5p, hsa-miR-96-5p, hsa-miR-1271-3p, hsa-miR-3184-3p, hsa-miR-1251-5p, hsa-miR-224-5p, hsa-miR-424-5p, hsa-miR-3139, hsa-miR-182-3p, hsa-miR-31-5p
